Organism: Dictyostelium discoideum
Source: Gene Ontology annotations
Aspect: biological process
Evidence codes: IMP mutant phenotype

Genes annotated directly (1):
- atg1 (ULK family protein kinase): acts upstream of or within, IMP PMID:25646440

GO term: exit from host cell
The movement of an organism out of a cell of the host organism. The host is defined as the larger of the organisms involved in a symbiotic interaction.
Identifier: GO:0035891
Synonyms: host cell exit
Parent terms: is a biological process involved in interaction with host
